# NCIH2009_LUNG

Organism: Homo sapiens
Source: Harmonizome dataset CCLE Cell Line Proteomics
Set type: cell line
Association: gene-cell line associations by differential expression of genes across cell lines
Measurement: protein expression by mass spectrometry

Lung Adenocarcinoma cell line (Cancer Cell Line Encyclopedia)

Genes (309):
ZNF384 TGFB2 PRKAB2 EPC1 PSEN2 ASS1 METTL15 GPALPP1 FILIP1L DOLPP1 DOCK5 AGFG1 SARM1 ADAMTS1 PTS CD38 CDKN1A MUC13 PPP3CA CEP112 HECTD4 CRYBG2 SELENOH AMBRA1 SNX13
COPB2 SH3BP5L TFDP2 ATP6V1H CGREF1 TNS2 METTL8 NHLRC2 REL ATRAID TRMT1 TFAP2B WWC2 GNPDA1 C8orf82 FTSJ1 RNASEL GMIP STXBP6 NOP56 HLA-A UBE2S PGK1 ITGB8 SNX17
BIRC2 WNT5A SETD3 SLC25A52 WBP11 IARS2 ASXL2 SH2D4A NCS1 SUPT7L GALNT2 JPH1 NFIX PLSCR1 XRCC3 EPHX2 SCN11A RPL38 EIF1AD VIPAS39 POC1B PALMD SMC4 PUM1 TTC3
AVEN HOOK2 B3GLCT SIAE OAS1 AGK HLCS POGLUT2 RPS6KB1 MED13L GFM1 NADSYN1 WDR43 MRPL49 PHF14 ATP1A3 MCM2 SNCA UNC13B F5 HBG1 DICER1 TMEM223 TUBGCP3 SELENON
SNX29 MIX23 OGDH PTGES TIMELESS STAMBPL1 GORASP1 SEPTIN5 ARAP1 SUPT16H NDUFB3 HEXIM1 PSMD2 KLF10 HMGB1 PEX19 IFI35 CPPED1 GOLGA2 CNTROB ATP23 PLPBP EIF3L MTPAP TLE1
AP3M2 NCR3LG1 POGLUT1 RPP21 DEPDC1B TMEM134 CASP4 LIFR CEP76 GPA33 PPP1R21 GAK DTWD1 PABIR1 GALNT7 GTF2H3 CNOT12 ABL2 NDUFA7 NDUFV2 RRN3 CDIPT NFKBIE CEP57 SLC12A2
TMEM120A MOGS ZNF451 ZMIZ2 TMEM179B XPO4 MGMT XRN1 DENND10 PEX5 MIPOL1 DOLK GOLGA4 PDLIM3 POLR3A GSTK1 SLC7A11 PKP2 DYNC1LI2 RBM15 PLEKHF1 DDIT3 CELF1 TRAPPC8 MOCS1
TRAF7 TNPO2 AHCTF1 GLYR1 PXK MVB12B PHB1 TPRG1L DDX3X DPP3 ANGEL1 PLEC PPP1R15B UPF1 HLA-DRB3 NSF NPEPL1 TMED10 SFT2D3 LDLRAP1 LAGE3 AK2 MYO5A PYGL TNIP2
UBE2L6 EIF4G2 PAFAH1B1 HCRTR1 DCTN4 PLD1 CHST3 SLAIN2 RPL23A CTDSP1 PSMC3 NUP93 HMGA1 SSU72 APOBEC3D CAPN1 MMUT CSK FN3K MCFD2 TMC4 PARP4 ZDHHC6 NGFR NPC1
SF3A3 NAA35 SEC23IP ELP4 PYCR3 AUTS2 NRDC PSMC1 MAK16 PCBP4 ELP3 RPA1 WDR6 SH3BP4 BHMT IKZF1 TRAF4 AGTPBP1 ESD ALDH16A1 STRN4 SYNC FAM3A CPSF3 ACSS2
CKMT2 AP4E1 CEP41 NUP210 IL18 BRI3BP C17orf75 RPLP2 SMAD5 LOX OBSL1 MAN2A1 PURB TFB2M EXOSC8 CLINT1 SUSD5 DNMBP NUP50 HECTD3 UBXN1 MTA2 PSME3 NUDT1 EPDR1
DCLK3 ROCK1 SLC27A1 GCK PIK3R4 ITPR3 PYGB NTM SMYD2 SLC25A26 MAGEB2 GART TMEM167A IFT122 ERBB4 OSBPL1A FHL3 ATG16L1 MAPDA LTV1 KLF3 GABPB1 SPTLC1 EFR3A BICDL2
ISOC1 CBR3 PRAG1 BLOC1S4 PYCR1 ETF1 CCZ1 TRMT61A SMARCD1

Link: https://depmap.org/portal/cell_line/NCIH2009_LUNG
